Gene set: GOBP_NEGATIVE_REGULATION_OF_ENDOPEPTIDASE_ACTIVITY
Species: Homo sapiens
Database: MSigDB 2026.2.Hs, GO biological process
Description: negative regulation of endopeptidase activity
Exact source: GO:0010951

Members (8):
CR1, TIMP1, SERPINB8, FETUB, SERPINB1, SPOCK3, SERPINB13, CRB2
